rRNA (adenine-N6,N6-)-dimethyltransferase activity
Candida parapsilosis CDC317, Gene Ontology annotations

Catalysis of the dimethylation of two adjacent adenine residues in a rRNA, using S-adenosyl-L-methionine as a methyl donor.

Identifier: GO:0000179
Synonyms: 18S rRNA dimethylase activity; dimethyladenosine transferase activity; S-adenosylmethionine-6-N', N'-adenosyl(rRNA) dimethyltransferase activity
Parent terms: is a N-methyltransferase activity; is a rRNA (adenine) methyltransferase activity
Aspect: molecular function
Evidence codes: IEA electronic annotation

Genes annotated directly (1):
- DIM1 (putative dimethyladenosine transferase): enables, IEA
